PMC9636548-mmc8.xlsx-S Fig5C PLK PKA network-Symbol PLK1
Homo sapiens, Enrichr library Rummagene kinases

Study: PMC9636548
Set type: gene sets mined from supplementary tables of open-access papers
Resource: https://rummagene.com/

Genes (25):
- APC (APC regulator of Wnt signaling pathway)
- CAPN1 (calpain 1)
- CDC20 (cell division cycle 20)
- CDC7 (cell division cycle 7)
- CHEK2 (checkpoint kinase 2)
- ESPL1 (extra spindle pole bodies like 1, separase)
- FBXO5 (F-box protein 5)
- FZR1 (fizzy and cell division cycle 20 related 1)
- KIF11 (kinesin family member 11)
- KIF23 (kinesin family member 23)
- MSLN (mesothelin)
- PKMYT1 (protein kinase, membrane associated tyrosine/threonine 1)
- PLK1 (polo like kinase 1)
- PRC1 (protein regulator of cytokinesis 1)
- PTPA (protein phosphatase 2 phosphatase activator)
- PTTG1 (PTTG1 regulator of sister chromatid separation, securin)
- PTTG2 (pituitary tumor-transforming 2)
- PTTG3P (pituitary tumor-transforming 3, pseudogene)
- RAD21 (RAD21 cohesin complex component)
- SLK (STE20 like kinase)
- SMC1A (structural maintenance of chromosomes 1A)
- SMC3 (structural maintenance of chromosomes 3)
- STAG2 (STAG2 cohesin complex component)
- TGFB1 (transforming growth factor beta 1)
- WEE1 (WEE1 G2 checkpoint kinase)
